MAP kinase activity
Candida tropicalis MYA-3404, Gene Ontology annotations

Catalysis of the reaction: protein + ATP = protein phosphate + ADP. This reaction is the phosphorylation of proteins. Mitogen-activated protein kinase; a family of protein kinases that perform a crucial step in relaying signals from the plasma membrane to the nucleus. They are activated by a wide range of proliferation- or differentiation-inducing signals; activation is strong with agonists such as polypeptide growth factors and tumor-promoting phorbol esters, but weak (in most cell backgrounds) by stress stimuli.

Identifier: GO:0004707
Synonyms: ERK1; mitogen activated kinase activity
Parent terms: is a protein serine/threonine kinase activity
Aspect: molecular function
Evidence codes: IEA electronic annotation

Genes annotated directly: enables, IEA (5):
CEK1, CEK2, CSK1, HOG1, MKC1
